Relations of Homo sapiens PTH2R in curated interaction databases, through Pathway Commons

PTH2R interacts with ACAD10 (BioGRID) [PMID 33961781]; ALDH1A3 (BioGRID) [PMID 33961781]; AP5Z1 (BioGRID) [PMID 33961781]; APOL2 (BioGRID) [PMID 33961781]; ATG2B (BioGRID) [PMID 33961781]; ATL3 (BioGRID) [PMID 33961781]; ATM (BioGRID) [PMID 33961781]; ATP2B2 (BioGRID) [PMID 33961781]; ATP5MC1 (BioGRID) [PMID 33961781]; BRAT1 (BioGRID) [PMID 33961781]; BTAF1 (BioGRID) [PMID 33961781]; CALM1 (BIND/HPRD) [PMID 15670850]; CALM2 (BIND/IntAct/HPRD) [PMID 15670850]; CALM3 (BIND/HPRD) [PMID 15670850]; CANX (BioGRID) [PMID 33961781]; CDC6 (BioGRID) [PMID 33961781]; CERS6 (BioGRID) [PMID 33961781]; CHCHD6 (BioGRID) [PMID 33961781]; CYBA (BioGRID) [PMID 33961781]; DEGS1 (BioGRID) [PMID 33961781]; DNAJB9 (BioGRID) [PMID 33961781]; DNAJC19 (BioGRID) [PMID 33961781]; DYNLT1 (IntAct/BioGRID) [PMID 32296183]; ECPAS (BioGRID) [PMID 33961781]; EFR3A (BioGRID) [PMID 33961781].
PTH2R interacts with ELOVL4 (BioGRID) [PMID 33961781]; ERF (BioGRID) [PMID 33961781]; EXOC3 (BioGRID) [PMID 33961781]; FAM131B (BioGRID) [PMID 33961781]; FANCD2 (BioGRID) [PMID 31180492]; FASTKD1 (BioGRID) [PMID 33961781]; FGFR4 (BioGRID) [PMID 33961781]; FLVCR1 (BioGRID) [PMID 33961781]; FPGS (BioGRID) [PMID 33961781]; GK (BioGRID) [PMID 33961781]; GNL3L (BioGRID) [PMID 33961781]; GRHPR (IntAct/BioGRID) [PMID 21988832]; GUF1 (BioGRID) [PMID 33961781]; HACD2 (BioGRID) [PMID 33961781]; HIP1R (BioGRID) [PMID 33961781]; HMG20A (IntAct/BioGRID) [PMID 25416956]; HOXD13 (BioGRID) [PMID 33961781]; HSPA8 (BioGRID) [PMID 33961781]; IDH3G (BioGRID) [PMID 33961781]; IMMT (BioGRID) [PMID 33961781]; INTS2 (BioGRID) [PMID 33961781]; INTS5 (BioGRID) [PMID 33961781]; IPO11 (BioGRID) [PMID 33961781]; JAK1 (BioGRID) [PMID 33961781]; JPH1 (BioGRID) [PMID 33961781].
PTH2R interacts with KIRREL1 (BioGRID) [PMID 33961781]; KNTC1 (BioGRID) [PMID 33961781]; LRP10 (BioGRID) [PMID 33961781]; LSR (BioGRID) [PMID 33961781]; MAD2L2 (BioGRID) [PMID 33961781]; METTL15 (BioGRID) [PMID 33961781]; MTFR2 (BioGRID) [PMID 33961781]; MTNAP1 (BioGRID) [PMID 33961781]; MTX1 (BioGRID) [PMID 33961781]; MTX3 (BioGRID) [PMID 33961781]; MYC (BIND) [PMID 12808131]; MZT2B (BioGRID) [PMID 33961781]; N4BP2L2 (BioGRID) [PMID 33961781]; NAT14 (BioGRID) [PMID 33961781]; NAV1 (BioGRID) [PMID 33961781]; NCAM1 (BioGRID) [PMID 33961781]; NCR3LG1 (BioGRID) [PMID 33961781]; NDUFA3 (BioGRID) [PMID 33961781]; NOCT (BioGRID) [PMID 33961781]; NOMO1 (BioGRID) [PMID 33961781]; NR2F2 (BioGRID) [PMID 33961781]; NR3C1 (BioGRID) [PMID 33961781]; ORMDL2 (BioGRID) [PMID 33961781]; PDE7A (BioGRID) [PMID 33961781]; PDXDC1 (BioGRID) [PMID 33961781].
PTH2R interacts with PEX16 (BioGRID) [PMID 33961781]; PHYH (IntAct) [PMID 17353931]; PKN3 (BioGRID) [PMID 33961781]; PODXL (BioGRID) [PMID 33961781]; POMK (BioGRID) [PMID 33961781]; PRKDC (BioGRID) [PMID 33961781]; PTH (BioGRID/HPRD) [PMID 9482662]; PTH2 (HPRD) [PMID 10854439]; RARS2 (BioGRID) [PMID 33961781]; RBM14 (BioGRID) [PMID 33961781]; RNASEL (BioGRID) [PMID 33961781]; RPS27A (BioGRID) [PMID 33961781]; RSAD1 (BioGRID) [PMID 33961781]; RYK (BioGRID) [PMID 33961781]; SAMD1 (BioGRID) [PMID 33961781]; SENP1 (BioGRID) [PMID 33961781]; SFXN5 (BioGRID) [PMID 33961781]; SGPP1 (BioGRID) [PMID 33961781]; SLC19A2 (BioGRID) [PMID 33961781]; SLC20A2 (BioGRID) [PMID 33961781]; SLC39A10 (BioGRID) [PMID 33961781]; SLC47A1 (BioGRID) [PMID 33961781]; SLC7A3 (BioGRID) [PMID 33961781]; STX10 (BioGRID) [PMID 33961781]; TAF1 (BIND) [PMID 12808131].
PTH2R interacts with TAFAZZIN (BioGRID) [PMID 33961781]; TFB2M (BioGRID) [PMID 33961781]; TM2D3 (BioGRID) [PMID 33961781]; TMX2 (BioGRID) [PMID 33961781]; TTC8 (BioGRID) [PMID 33961781]; TTK (BioGRID) [PMID 33961781]; TUBA1A (BioGRID) [PMID 33961781]; TUBA1B (BioGRID) [PMID 33961781]; TUBA1C (BioGRID) [PMID 33961781]; TUBB3 (BioGRID) [PMID 33961781]; TUBB4A (BioGRID) [PMID 33961781]; TUBB8 (BioGRID) [PMID 33961781]; TUBGCP5 (BioGRID) [PMID 33961781]; UBA52 (BioGRID) [PMID 33961781]; UBB (BioGRID) [PMID 33961781]; UBC (BioGRID) [PMID 33961781]; ULBP3 (BioGRID) [PMID 33961781]; VMP1 (BioGRID) [PMID 33961781]; VRK2 (BioGRID) [PMID 33961781]; WDFY3 (BioGRID) [PMID 33961781]; WDR59 (BioGRID) [PMID 33961781]; XPR1 (BioGRID) [PMID 33961781]; XRCC3 (BioGRID) [PMID 33961781]; YTHDF1 (BioGRID) [PMID 33961781]; ZDHHC17 (BioGRID) [PMID 33961781].
PTH2R interacts with ZMYM2 (BioGRID) [PMID 33961781]; ZNF281 (BioGRID) [PMID 33961781].